Organism: Homo sapiens
Source: Harmonizome dataset Pathway Commons Protein-Protein Interactions
Set type: interacting protein
Association: protein-protein associations from low-throughput or high-throughput protein-protein interaction data
Measurement: association by data aggregation

Genes (5):
HNF4A, NAE1, NRF1, RPS6KA5, UBC

Gene list: ALG8
ALG8, alpha-1,3-glucosyltransferase. This gene encodes a member of the ALG6/ALG8 glucosyltransferase family. The encoded protein catalyzes the addition of the second glucose residue to the lipid-linked oligosaccharide precursor for N-linked glycosylation of proteins. Mutations in this gene have been associated with congenital disorder of glycosylation type Ih (CDG-Ih). Alternatively spliced transcript variants encoding different isoforms have been identified. [provided by RefSeq, Jul 2008] (NCBI Entrez Gene Database, 79053)
Link: http://www.ncbi.nlm.nih.gov/gene/79053
